microRNA set: GO0033192 calmodulin dependent protein phosphatase activity
Species: Mus musculus
Database: miEAA, miRWalk GO mature

microRNAs (7):
- mmu-miR-324-3p
- mmu-miR-30e-5p
- mmu-miR-124-3p
- mmu-miR-140-5p
- mmu-miR-541-5p
- mmu-miR-340-5p
- mmu-miR-136-5p
